# regulation of branching morphogenesis of a nerve

Organism: Homo sapiens
Source: miEAA, miRPathDB GO Biological process mature

microRNAs (1):
hsa-miR-376c-3p
